Organism: Homo sapiens
Source: Harmonizome dataset GWASdb SNP-Disease Associations
Set type: disease
Association: gene-disease associations by manual GWAS curation
Measurement: genetic association by data aggregation from genome-wide association and other genetic association studies

Genes (509):
TRIM26 ITIH3 MIR137HG HECTD4 CNNM2 ANK3 SYNE1 CACNA1C POLR1H NT5C2 AS3MT CDKN2B-AS1 BICC1 PBRM1 MYO10 COL26A1 NEK4 CACNB2 TENM4 CSMD1 GLT8D1 ADAMTS16 PCLO GNL3 SPCS1
ITIH1 ARFGEF3 RPRD2 MUCL3 TCF4 LOC643542 CSGALNACT1 ITGA11 REV1 ENOX1 EIF5B RERE AOX2P BRD2 PALS2 TXNDC9 PAPLN ANKRD27 ATP6V1B2 GFRA1 SP4 SLC9A9 GNAI3 GRM7 DMTF1
GMPR RTN1 FHIT TMEM243 TOP6BL WDR54 PLEK2 PPP2R2B ANKS1B SHC4 FBXL18 PALB2 KIF21B ZNF804A MACROD2 LMBR1L LINC02694 NUGGC CCBE1 EGFLAM MKLN1 ST3GAL1 PIEZO2 KCNIP4 IFNLR1
SEL1L2 DMD SEMA3A KCNH5 ACSS3 DMRT1 COL22A1 APOO SLC4A4 MUC22 DVL3 MAD1L1 ZZEF1 ZMIZ1 KMT2A LINC00578 ZCCHC14 MRM2 SNORC GALM GRIK1 ABCB4 SLC35D4 LINC00240 NTRK3
TVP23C PARP15 ATXN7L2 SLC7A10 ADCY3 NEURL1 CLEC17A PRPF3 GRIN2A LY86 PRKCE EDARADD SLC25A21 AK8 HDAC4 TRPS1 RORA FAT4 CRLF1 ETV5 LY6G6D RYR3 TNS3 USH2A NOL4
ESRRG NEBL EXOC6 PROM1 C3orf70 DSCAM KIAA1217 PRKAG1 CNTN5 RGS17 GDA DDN FSTL5 MTRF1L MAP3K15 DLG2 ANO6 GRIP1 CNTNAP2 ANPEP KLHL29 ZFPM2 LPP OTUB1 SDK1
MPO UGT2A1 ITIH4 FRMD4A GPHN PTPRR DLGAP1 PLEKHA7 SLC13A3 CYP39A1 GOPC TMEM108 COX8A LINC00687 SH3PXD2A RUNX1 ZNF664-RFLNA C8A CHST11 MDGA1 PTPRD STAB1 PPFIA2 PRRC2A UGT2B4
GRID2 ALK ADAMTSL1 NAA40 IGSF21 FTO CCSER1 MACROD1 CLLU1 LMAN2L TMEM132D C1GALT1 TTC7A RFTN1 FRAS1 VAV1 PLB1 WWC1 LOC100505920 NAV2 WRN MLIP CUL5 TNFAIP8 TPO
ADAMTS15 MAGI2 NGF ASIC2 ERO1B VAV3 LATS2 IRAG1 MARK2 ANKFN1 GRB14 LINC01621 RBFOX1 ZCCHC7 HTR7 LPO NEFM WWC2 DOCK6 JAGN1 CACNA1D LOC283194 ZNF333 SLC6A1 RYR2
TBXAS1 JPH2 CMYA5 ABTB3 NXPH1 NLGN4X PDK4 MEGF11 WDFY3-AS2 RELN PPA2 APP SACK1F CLIP4 FHOD1 TXNRD3 TBK1 PTK2B APBB2 SIAE GSTZ1 DGKH MYH16 CYP19A1 GZMK
GARNL3 CADPS CDH4 REEP1 LARGE1 PTCHD1 TIAM1 TRANK1 CDC20B CWF19L1 YIPF7 SEMA3D GABRR3 COL24A1 GPR158 SV2B ZC3H6 ADAM19 DCBLD1 TCTN3 GPRIN3 NKAIN2 FLJ16171 MAPK10 SYN3
C1S CRLS1 FBP1 ALDH18A1 PSMB9 MROH2A TARBP1 SEMA5A KLF7 GUCY2GP HIVEP3 DNAH5 NLRP5 PRKG1 BABAM2 NAT1 SCD5 LRFN5 NRIP1 ACSL1 ADCY9 SNX4 RERG SSBP3 NIBAN1
CDH12 PDE7B LSAMP ABI3BP CDO1 XDH STX8 CLEC4M LHFPL3 PCDHGA2 EPB41L3 EIF2B5 DAB1 PC SMOC2 PACRG RGS7 EEA1 LONRF1 PTPRM RIPK2 FRMPD1 CCDC85A PCP4 CNIH3
CTR9 ABR BBS4 SATB2 MBP CELF4 SMARCD2 ARSB LHPP OR51B5 NFIA SGPP2 SLC37A1 ZNF385D BAZ1A FLJ40288 CETP ZKSCAN4 OSBPL11 LPCAT1 TNFSF11 PROX1-AS1 CDH13 KIF13A HLA-DQA1
SORCS1 ADAMTSL3 CLYBL PURG TCN2 GSDMC SLFN13 DNAH17 PRSS16 PTPRT TRIM2 GALNTL6 SHISA6 GRID1 ZNF532 BFSP2 LGSN SYK VPS13D COL23A1 ITPR1 FHOD3 LAMA2 SRGAP3 ZNF282
CDK10 NRXN3 PDSS2 LOC100506944 RHEB SLC24A2 DHX33 BACH2 DERL2 PLCXD2 GPC6 CPT1A LOC339862 GUCY1A2 PHF7 UBE2Z PLCG1 ZHX3 ROBO2 FAM114A1 MCM3AP PIEZO1 RASIP1 AFG2A GNA14
ZSCAN12 BCR AGBL4 MIS12 CERS6 IZUMO1 LINC03033 FUT2 PAX6-AS1 TRHDE FGF14 SRRM4 EPHB6 FOXN3 PDE4D TMED7 CNTNAP5 GMEB2 NRF1 MSANTD1 DLST PLD2 LOC100506207 MBNL2 AUTS2
CCDC81 RAD51B TLL2 GLIS3 TEX10 CCDC141 MARCHF1 COL14A1 STIMATE-MUSTN1 NT5DC1 KBTBD2 TFB1M COG2 ZNF12 ZNF592 GABRG3 PDE6A MUSTN1 HULC CTNNA3 TUBGCP3 FRMD4B UBR5 OSBPL10 GRIA3
AKR1C3 DHDH SEC11A EFCAB6 FOXP1 PCCA SFMBT1 CARD11 CD44 NPR3 HYCC1 SRSF11 CYP2C9 ABLIM1 SPTLC1 COLEC12 TRPC4AP ZMYND8 CD300LB IMMP2L ZNF214 RXRG CNTN3 CRYGA USP34
ZNF521 CPLX1 STAU2 MYO3A CTDP1 RECQL NTF3 SACK1E MYH7B CNTN4 PRKAA1 TTBK2 DEF8 PTPRO AMPD3 NCALD RGS22 RREB1 SLC36A1 OPRM1 TRPM3 TBC1D21 ADGRL2 NPAS3 MAML2
AFF2 CDAN1 GATA5 TMEM138 CYB561A3 DISC1 PIP4K2A ENPEP CRYBG1

Gene list: endogenous depression
A mental depression that is characterized by a dysregulation of the endogenous opioid system and not of the monaminergic system. (Human Disease Ontology, DOID_1595)
Link: http://jjwanglab.org/gwasdb/gwasdb2/gwasdb2/go_trait/DOID:1595
